GO term: adult locomotory behavior
Species: Rattus norvegicus
Database: Gene Ontology annotations
Description: Locomotory behavior in a fully developed and mature organism.
Identifier: GO:0008344
Synonyms: adult locomotory behaviour
Parent terms: is a locomotory behavior; is a adult behavior
Child terms with annotated genes: adult walking behavior (49); jump response (1)
Aspect: biological process
Evidence codes: IBA biological aspect of ancestor; IEA electronic annotation; IMP mutant phenotype; ISO sequence orthology; ISS sequence or structural similarity

Genes annotated directly (19):
- Cxcl12 (C-X-C motif chemokine ligand 12): involved in, IMP PMID:19303923
- Ntf4 (neurotrophin 4): acts upstream of or within, ISO | involved in, ISS PMID:10681461
- Btbd9 (BTB domain containing 9): acts upstream of or within, ISO | involved in, IBA; IEA
- Tuba1a (tubulin, alpha 1A): involved in, ISO
- Pum1 (pumilio RNA-binding family member 1): involved in, IEA; ISO
- Sez6l2 (seizure related 6 homolog like 2): acts upstream of or within, ISO | involved in, IEA
- Foxa2 (forkhead box A2): acts upstream of or within, ISO | involved in, ISS
- Tsc1 (TSC complex subunit 1): involved in, IMP PMID:23435171
- En1 (engrailed homeobox 1): involved in, IEA; ISO
- Enpp1 (ectonucleotide pyrophosphatase/phosphodiesterase 1): involved in, ISO
- Pafah1b1 (platelet-activating factor acetylhydrolase 1b, regulatory subunit 1): acts upstream of or within, ISO | involved in, IEA; ISO
- Sez6 (seizure related 6 homolog): acts upstream of or within, ISO | involved in, IEA
- Shank2 (SH3 and multiple ankyrin repeat domains 2): involved in, IMP PMID:29970986
- Ngf (nerve growth factor): involved in, IMP PMID:19129380
- Prkn (parkin RBR E3 ubiquitin protein ligase): acts upstream of or within, ISO | involved in, ISS
- App (amyloid beta precursor protein): acts upstream of or within, ISO | involved in, ISS
- Dmrt3 (doublesex and mab-3 related transcription factor 3): involved in, IBA
- Sez6l (seizure related 6 homolog like): acts upstream of or within, ISO | involved in, IEA
- Inpp5f (inositol polyphosphate-5-phosphatase F): involved in, IEA; ISO

Genes annotated directly: acts upstream of or within, ISO (52):
- Pbx3 (PBX homeobox 3)
- Ntsr1 (neurotensin receptor 1)
- Adam22 (ADAM metallopeptidase domain 22)
- Hoxd9 (homeo box D9)
- Grin2d (glutamate ionotropic receptor NMDA type subunit 2D)
- Fgf14 (fibroblast growth factor 14)
- Atp1a2 (ATPase Na+/K+ transporting subunit alpha 2)
- Ccnd2 (cyclin D2)
- Ap3b2 (adaptor related protein complex 3 subunit beta 2)
- Trmt1l (tRNA methyltransferase 1-like)
- Cln8 (CLN8, transmembrane ER and ERGIC protein)
- Tbce (tubulin folding cofactor E)
- Gip (gastric inhibitory polypeptide)
- Fgf12 (fibroblast growth factor 12)
- Mir23a (microRNA 23a)
- Lgi4 (leucine-rich repeat LGI family, member 4)
- Eps8 (EGFR pathway substrate 8, signaling adaptor)
- Dmbx1 (diencephalon/mesencephalon homeobox 1)
- Snca (synuclein alpha)
- Idua (alpha-L-iduronidase)
- Park7 (Parkinsonism associated deglycase)
- Atxn1 (ataxin 1)
- Grin1 (glutamate ionotropic receptor NMDA type subunit 1)
- Wdr47 (WD repeat domain 47)
- Cstb (cystatin B)
- Hoxd10 (homeo box D10)
- Mecp2 (methyl CpG binding protein 2)
- Arcn1 (archain 1 coat protein complex I subunit delta)
- Oprd1 (opioid receptor, delta 1)
- Cnp (2',3'-cyclic nucleotide 3' phosphodiesterase)
- Gigyf2 (GRB10 interacting GYF protein 2)
- Atp1a3 (ATPase Na+/K+ transporting subunit alpha 3)
- Slitrk6 (SLIT and NTRK-like family, member 6)
- Otog (otogelin)
- Sncg (synuclein, gamma)
- Id2 (inhibitor of DNA binding 2)
- Kalrn (kalirin, RhoGEF kinase)
- Nr4a2 (nuclear receptor subfamily 4, group A, member 2)
- Vps13a (vacuolar protein sorting 13 homolog A)
- Clcn3 (Cl-/H+ antiporter 3)
- Hoxb8 (homeo box B8)
- Mir96 (microRNA 96)
- Tmod1 (tropomodulin 1)
- Prex2 (phosphatidylinositol-3,4,5-trisphosphate-dependent Rac exchange factor 2)
- Ppt1 (palmitoyl-protein thioesterase 1)
- Htra2 (HtrA serine peptidase 2)
- Drd4 (dopamine receptor D4)
- Tshr (thyroid stimulating hormone receptor)
- Chl1 (cell adhesion molecule L1-like)
- Pmp22 (peripheral myelin protein 22)
- Ntan1 (N-terminal asparagine amidase)
- Hipk2 (homeodomain interacting protein kinase 2)

Further genes annotated to more specific terms (43):
- Abhd12 (abhydrolase domain containing 12, lysophospholipase)
- Abl2 (ABL proto-oncogene 2, non-receptor tyrosine kinase)
- Agtpbp1 (ATP/GTP binding carboxypeptidase 1)
- Arrb2 (arrestin, beta 2)
- Atg7 (autophagy related 7)
- Cacna1a (calcium voltage-gated channel subunit alpha1 A)
- Cacna1c (calcium voltage-gated channel subunit alpha1 C)
- Cacnb4 (calcium voltage-gated channel auxiliary subunit beta 4)
- Cend1 (cell cycle exit and neuronal differentiation 1)
- Chat (choline O-acetyltransferase)
- Chd7 (chromodomain helicase DNA binding protein 7)
- Cntn2 (contactin 2)
- Ctns (cystinosin, lysosomal cystine transporter)
- Dab1 (DAB adaptor protein 1)
- Drd1 (dopamine receptor D1)
- Drd2 (dopamine receptor D2)
- Efnb3 (ephrin B3)
- Epha4 (Eph receptor A4)
- Fkrp (fukutin related protein)
- Fxn (frataxin)
- Gbx1 (gastrulation brain homeobox 1)
- Glra1 (glycine receptor, alpha 1)
- Glrb (glycine receptor, beta)
- Hexa (hexosaminidase subunit alpha)
- Kcnj10 (potassium inwardly-rectifying channel, subfamily J, member 10)
- Kcnma1 (potassium calcium-activated channel subfamily M alpha 1)
- Klhl1 (kelch-like family member 1)
- Mapt (microtubule-associated protein tau)
- Ndufs4 (NADH:ubiquinone oxidoreductase subunit S4)
- Nlgn2 (neuroligin 2)
- Npc1 (NPC intracellular cholesterol transporter 1)
- Oxr1 (oxidation resistance 1)
- Pcdh15 (protocadherin related 15)
- Rnf170 (ring finger protein 170)
- Scn1a (sodium voltage-gated channel alpha subunit 1)
- Scn8a (sodium voltage-gated channel alpha subunit 8)
- Sptbn4 (spectrin, beta, non-erythrocytic 4)
- Trh (thyrotropin releasing hormone)
- Uchl1 (ubiquitin C-terminal hydrolase L1)
- Uchl3 (ubiquitin C-terminal hydrolase L3)
- Ulk4 (unc-51 like kinase 4)
- Zic1 (Zic family zinc finger 1)
- Zmpste24 (zinc metallopeptidase STE24)
